Gene list: indolent
Species: Homo sapiens
Database: Harmonizome dataset GeneRIF Biological Term Annotations
Set type: biological term
Association: gene-biological term associations from literature-supported statements describing functions of genes
Measurement: association by literature curation

Genes (55):
- ACAT1 (acetyl-CoA acetyltransferase 1)
- BIRC5 (baculoviral IAP repeat containing 5)
- CADM1 (cell adhesion molecule 1)
- CCDC6 (coiled-coil domain containing 6)
- CD27 (CD27 molecule)
- CD33 (CD33 molecule)
- CD44 (CD44 molecule (IN blood group))
- CD5 (CD5 molecule)
- CD68 (CD68 molecule)
- CD7 (CD7 molecule)
- CDKN2A (cyclin dependent kinase inhibitor 2A)
- CIP2A (cellular inhibitor of PP2A)
- CRTC1 (CREB regulated transcription coactivator 1)
- EWSR1 (EWS RNA binding protein 1)
- EZH2 (enhancer of zeste 2 polycomb repressive complex 2 subunit)
- FCER2 (Fc epsilon receptor II)
- FCRL1 (Fc receptor like 1)
- FCRL2 (Fc receptor like 2)
- FCRL3 (Fc receptor like 3)
- FCRL4 (Fc receptor like 4)
- FCRL5 (Fc receptor like 5)
- FLT1 (fms related receptor tyrosine kinase 1)
- H4C16 (H4 histone 16)
- HDAC2 (histone deacetylase 2)
- ICAM1 (intercellular adhesion molecule 1)
- IGH (immunoglobulin heavy locus)
- IL10 (interleukin 10)
- JAG1 (jagged canonical Notch ligand 1)
- KDR (kinase insert domain receptor)
- KIT (KIT proto-oncogene, receptor tyrosine kinase)
- LRAT (lecithin retinol acyltransferase)
- MAML2 (mastermind like transcriptional coactivator 2)
- MATN2 (matrilin 2)
- MIR29A (microRNA 29a)
- MIR29B1 (microRNA 29b-1)
- MS4A1 (membrane spanning 4-domains A1)
- NAMPT (nicotinamide phosphoribosyltransferase)
- NCOA4 (nuclear receptor coactivator 4)
- NDRG1 (N-myc downstream regulated 1)
- NME1 (NME/NM23 nucleoside diphosphate kinase 1)
- PDCD1 (programmed cell death 1)
- PDGFRA (platelet derived growth factor receptor alpha)
- PIK3CA (phosphatidylinositol-4,5-bisphosphate 3-kinase catalytic subunit alpha)
- PLA2G2A (phospholipase A2 group IIA)
- PPARG (peroxisome proliferator activated receptor gamma)
- RB1 (RB transcriptional corepressor 1)
- RET (ret proto-oncogene)
- SF3B1 (splicing factor 3b subunit 1)
- SOX11 (SRY-box transcription factor 11)
- TP53 (tumor protein p53)
- TPSAB1 (tryptase alpha/beta 1)
- VCAM1 (vascular cell adhesion molecule 1)
- VEGFA (vascular endothelial growth factor A)
- WT1 (WT1 transcription factor)
- ZAP70 (zeta chain of T cell receptor associated protein kinase 70)
